Transcription factor: LHX4 (LIM homeobox 4)
Species: Homo sapiens
Database: ChEA3 tissue library, other lower GI
Content: genes co-expressed with the factor in samples of this tissue

Co-expressed genes (299):
ZNF322, RP5-1021I20.4, WDR89, KLRA1P, ALG1L2, C3orf38, IFT70A, RP11-1023L17.1, OBI1, ALG10, ZFP90, XX-CR54.1, ANKRD20A19P, ZNF256, CTD-2331H12.8, SNX18P3, RP11-266K4.1, CREB1, RP11-815J4.6, ZNF518A, ORC3, LL22NC03-80A10.6, SMURF2, TTBK2, ADCY10P1,
ANKRD18EP, RAB40A, DONSON, EIF2AK3, GNRHR, RP11-504P24.3, SLC30A5, ARHGAP11B, PIP4P2, TPTEP1, ZNF140, TMC3, CTD-2083E4.5, ZNF845, STXBP4, OSGEPL1, ZNF761, OR2C3, ANKRD6, PLGLB1, RNF2, ERCC8, BEND3, VDAC1P8, IFT70B,
GPATCH2L, STX6, EPB41L5, CASP8AP2, BMS1P22, TMEM128, ZNF717, CSNK1A1, ZNF718, ZNF883, TAOK1, ZKSCAN2, SEC22B, L3HYPDH, SMAD1, CARINH, ANKEF1, ZNF23, ARHGAP42, CC2D2B, SMG1P6, B4GALT6, ATP5F1AP10, CECR7, ROCK1,
MTERF1, PFN1P2, ZNF137P, HDX, CCSAP, ZNF28, NOL10, MOSMO, LDHAL6FP, GUSBP1, FAM149B1, RP11-496H1.1, RMDN2, MRPS31P4, NARS2, TAC4, TPTE2P2, PSPC1, DET1, TBCE, LRRC37A17P, ZNF267, RBM12B, WRN, STAT4,
CIBAR1, TMF1, ZCCHC7, CH17-64J14.4, ZNF550, RASGRP1, THUMPD3, IGSF5, ZSCAN20, RP5-1173I20.1, MRPS31P5, NSUN6, DUXAP9, RXYLT1, ZNF699, HAPSTR1, LRRC37A6P, RIC1, ASXL3, RP11-335G20.7, ARK2N, ZNF512, LRRC37B, RPL23AP17, HLA-L,
PGGT1B, CTC-459F4.6, P2RY1, AASDHPPT, RP11-726G1.1, RP11-481A20.10, BEND3P1, ATP10D, AC009120.3, MOB1A, FAM184A, LRRC37BP1, RCAN3, ACVR2A, CNTN4, PARG, LRRC8B, SMG1P2, DPY19L4, RRN3P1, KRTAP5-11, AC007875.2, API5, HYCC2, SEPTIN14P19,
SUGT1P3, CSNK1A1P1, MYO1H, PEX1, AC011043.1, FAM91A1, RP11-568K15.1, ZNF211, ZNF649, FBXW11, TSC22D2, USP31, PRKRA, ROCK1P1, ANKRD18DP, GRPEL2, RP11-308D16.2, RGPD2, TEX21P, LRIG2, NPAP1, PXYLP1, AC007326.1, RP11-484L7.1, GOLM2,
CHSY3, MED6, AC092835.2, TTN, SYT16, STXBP5, NBPF3, FAR2, FBXL13, ITFG1, ZNF805, WEE2, ADAM20, PTEN, SCAMP1, NANP, FAR2P4, STAM, POLR1HASP, IGFL4, SETMAR, BX004987.1, ZRANB1, NUTM2D, SPTLC1,
ZNF404, KIAA1549L, RPL23AP81, ZNF286A, CTD-2116N17.1, UHRF2, RP11-27I1.4, METTL15, ZC3H12B, LINC03124, DDIT4L, TUBGCP3, ZNF564, BMS1P17, SCG3, GPN1, RAB11FIP2, LRRC7, ZNF229, SLC38A6, NDUFV2P1, HSPA14, BMS1P1, DIP2C-AS1, CSNK1G1,
RAB28P5, NPM1P37, FAM90A2P, RRN3, PUS7L, APIP, CYP2U1, RP11-295P9.13, IMPA1, GALNT7, NSUN3, CTD-2311M21.2, GOLGA2P11, TAS2R12P, ZBED5, NPM1P26, TAF1, ZNF519, BCLAF3, RAB27B, PAXBP1, FBXO25, INTS12, MFAP3, RP11-204M4.2,
DENND6A, ZNF736, RPL30P2, PALB2, RAD52, YTHDF3, PLGLB2, GPR63, COL19A1, ZNF17, GXYLT1P4, TAF1A, RPL3L, NAB1, KLRC4-KLRK1, COCH, RP4-777O23.3, SHQ1, ZNF823, UPP2, H3C6, ENPP7P10, RP11-611O2.3, GANC, RNF103,
ADO, SUGT1P1, C21orf91, HLA-DPB2, ARMCX4, OVOS2P, UBXN8, C1QTNF9, ZKSCAN7, DGKG, ZNF101P2, ZNF614, ZNF816, NUTM2B, ZNF410, LRRC37A16P, DISC1, CCDC144NL, PARGP1, ZNF559-ZNF177, RP1-152L7.5, DPY19L2P2, MYLK4, AC002429.5
